# CYCLOSERINE

Organism: Homo sapiens
Source: DGIdb

Targets (4):
- AKR1A1 (aldo-keto reductase family 1 member A1): inhibitor; ChEMBL
- EHMT2 (euchromatic histone lysine methyltransferase 2): DTC
- GRIN1 (glutamate ionotropic receptor NMDA type subunit 1): TTD
- HIF1A (hypoxia inducible factor 1 subunit alpha): DTC
